# 2022-09-03 00:00:00

Organism: Homo sapiens
Source: miEAA, miRTarBase mature

microRNAs (13):
- hsa-miR-6773-3p
- hsa-miR-215-3p
- hsa-miR-7110-3p
- hsa-miR-651-3p
- hsa-miR-4477b
- hsa-miR-4725-5p
- hsa-miR-8485
- hsa-miR-7856-5p
- hsa-miR-377-3p
- hsa-miR-4786-3p
- hsa-miR-671-5p
- hsa-miR-6873-3p
- hsa-miR-6817-3p
